transaldolase deficiency pathway
Homo sapiens, Rat Genome Database Pathway Ontology annotations

Transaldolase deficiency results from alteration in the pentose phosphate metabolic pathway, an alternative route of glucose oxidation that produces reducing equivalents. The condition affects many systems.

Identifier: PW:0001629
Synonyms: Eyaid syndrome pathway; TALDO deficiency pathway
Parent terms: is a inborn error of carbohydrate metabolism pathway
Evidence codes: EXP inferred from experiment

Genes annotated directly: EXP from SMPDB (15):
TKT PGLS DERA RPE PRPS1L1 GPI PFKL RBKS ALDOA G6PD FBP1 PGD RPIA PGM1 TALDO1
